PMC4259415-oncotarget-05-10198-s002.xlsx-Sheet1-CREB Pathway CREB1
Homo sapiens, Enrichr library Rummagene transcription factors

Study: PMC4259415
Set type: gene sets mined from supplementary tables of open-access papers
Resource: https://rummagene.com/

Genes (311):
GDF6, FGF1, PIK3CD, PLCB2, CACNA1S, IGF1, BMP2, PRKAR2B, CACNB3, GAS1, PLCB1, GRM1, MET, FGF22, PRKD3, CLEC11A, P2RY13, CACNA1F, BMP1, GNAT3, LTBP3, PIK3R1, PLCG1, BMP3, MAP2K4,
LEFTY1, GNA11, GRID2, MAP2K3, CACNA2D3, GNG5B, AREG, HGF, BMP8B, GNG2, PIK3C2G, GRM4, GNA14, MAP2K1, CGB1, RAF1, GAS2, RPS6KA1, FGF8, PSIP1, GNG11, NTRK1, GH1, THPO, GHRH,
CACNG4, OGFR, GNAQ, GPR119, PIK3R5, CACNB1, PRKCE, AKT1, ITPR2, CALM3, GRB2, GNAO1, LTBP1, GLG1, GNG7, POLR2B, VEGFD, NUDT6, PIK3R3, OGN, PRKACA, GAS6, PENK, CAMK4, SEMA4G,
CSHL1, NGF, TGFB2, PGF, GDF15, GPC6, TYMP, GNAT1, ANGPTL6, GRIA3, CAMK2B, SEMA4B, POLR2C, KITLG, GNG5, NTRK2, MDK, SPON1, PRKAR1B, FYRD1, PDGFRA, UTS2, PLCD1, PPBP, KIT,
CSH1, HBEGF, CACNG5, CREB1, GNA13, ITPR1, GNB3, PIK3C2B, CACNG6, HDGF, PRKCA, GRM6, ELK1, PRKCH, GRM2, FGFR1, PIK3C2A, CXCL12, LEFTY2, CREBBP, GNAL, PLCD4, PLPP3, PLCB3, CALM1,
MAPK1, ADCY3, TIMP4, IL4, FGF10, DRC4, GNGT1, PLCB4, NGFR, CACNG1, PRKCB, CAMK2A, PIK3R2, PRKACB, FGF21, FGFR3, GDF10, TIMP2, GNAS, GNG13, GRM3, GNG4, GNGT2, GNAT2, FGF18,
PRKAR1A, PIK3CA, NRG1, LHB, ADCY2, IGF2R, PRKD1, MAP2K6, CALM2, CACNB4, GNAI3, PRKCQ, ITPR3, IL2, FGF12, GNB5, EGF, CACNB2, CACNA2D1, MAPK3, CREB3, GDF1, GRIA2, FGF7, CGB2,
VEGFB, IL2RA, GRM8, FGF4, ATF4, FGFR4, FLT4, GNB4, BMP5, GTF2B, CACNG2, CGB5, CAMK2D, GNAI1, GRIA1, GNG12, FGF14, KLF10, GRM7, GRIK1, GNG8, PDGFA, FGF5, MAP2K5, FGF19,
PIK3R4, PRKAR2A, GDF9, CACNA1I, CACNA1D, FGF20, FGF11, BMP8A, TGFBR3, CREB3L4, NTF4, FGF13, LTBP2, GRIA4, GH2, GRIK2, POLR2A, FGFR2, SEMA3A, IL3, TBP, PDGFD, BMP4, TGFBR1, TGFB3,
PLCD3, PIK3CB, GNRH1, TIMP1, NRP2, CGB8, NRG3, CACNA1C, GRM5, FGF2, GNA15, PDGFRB, PRKCD, SOS2, NRG4, GNA12, BDNF, FGF16, ADCY1, CLEC14A, IL6, FGF23, EP300, EGFR, PLCE1,
BMP6, CSH2, FLT1, TGFB1, GRIK3, CACNA1B, PLCZ1, PDGFC, IGF1R, FGF6, NTF3, CGB7, CACNA2D2, GNAZ, GNG10, PRKCI, GFER, NRP1, TIMP3, GNB2, CACNA1G, VEGFC, GDF2, FGF17, GNB1,
CAMK2G, BMP15, CACNA1A, CGB3, PIK3C3, GDF5, BMP7, LTBP4, BTC, PRKCZ, IGF2, CACNA1H, SEMA5A, CCN2, GNAI2, TGFA, IL9, PRKCG, CACNA1E, GMFG, PLCG2, VEGFA, NTRK3, HRAS, KDR,
CACNG8, BMP10, CACNG3, PTN, MAP2K2, CACNG7, PDGFB, NRG2, CACNA2D4, GNG3, SOS1
